# aflatoxin catabolic process

Organism: Macaca mulatta
Source: Gene Ontology annotations
Aspect: biological process
Evidence codes: IBA biological aspect of ancestor; IEA electronic annotation

The chemical reactions and pathways resulting in the breakdown of aflatoxin, a fungal metabolite found as a contaminant in moldy grains that induces liver cancer. Aflatoxin induces a G to T transversion at codon 249 of p53, leading to its inactivation. Aflatoxin is converted to a chemical carcinogen by P450.

Genes annotated directly (2):
- AKR7A2 (aldo-keto reductase family 7 member A2): involved in, IBA
- LOC715623 (aldo-keto reductase family 7 member A3): involved in, IBA; IEA

Identifier: GO:0046223
Synonyms: aflatoxin breakdown; aflatoxin catabolism; aflatoxin degradation
Parent terms: is a mycotoxin catabolic process; is a aflatoxin metabolic process
